Congenital Myasthenic Syndromes, Postsynaptic
Homo sapiens, Enrichr library DisGeNET

Set type: genes associated with a disease
Resource: https://www.disgenet.org

Genes (22):
AGRN, AK9, ALG14, ALG2, CHRNA1, CHRNB1, CHRND, CHRNE, CHRNG, COL13A1, DOK7, DPAGT1, GFPT1, LRP4, MUSK, PREPL, RAPSN, SCN4A, SLC18A3, SLC5A7, SNAP25, SYT2
